# NRBP2 (nuclear receptor binding protein 2)

Organism: Homo sapiens
Source: KEA3, STRING library
Content: functional partners from STRING

Associated proteins (145):
- ACAA2 (acetyl-CoA acyltransferase 2)
- ACAP3 (ArfGAP with coiled-coil, ankyrin repeat and PH domains 3)
- ADCY3 (adenylate cyclase 3)
- ADCY5 (adenylate cyclase 5)
- ADCY6 (adenylate cyclase 6)
- ADCY8 (adenylate cyclase 8)
- AKR7A3 (aldo-keto reductase family 7 member A3)
- AMBP (alpha-1-microglobulin/bikunin precursor)
- ARHGEF6 (Rac/Cdc42 guanine nucleotide exchange factor 6)
- ARMH1 (armadillo like helical domain containing 1)
- ATN1 (atrophin 1)
- ATP2A3 (ATPase sarcoplasmic/endoplasmic reticulum Ca2+ transporting 3)
- BNIP3 (BCL2 interacting protein 3)
- BRSK2 (BR serine/threonine kinase 2)
- BTBD2 (BTB domain containing 2)
- CA3 (carbonic anhydrase 3)
- CD177 (CD177 molecule)
- CDK20 (cyclin dependent kinase 20)
- CDK3 (cyclin dependent kinase 3)
- CHAC1 (ChaC glutathione specific gamma-glutamylcyclotransferase 1)
- CHST3 (carbohydrate sulfotransferase 3)
- CILK1 (ciliogenesis associated kinase 1)
- CLCN4 (Cl-/H+ antiporter 4)
- CLCN7 (Cl-/H+ antiporter 7)
- CNTN5 (contactin 5)
- CSNK1G3 (casein kinase 1 gamma 3)
- CSRNP1 (cysteine and serine rich nuclear protein 1)
- CUL4A (cullin 4A)
- CUL4B (cullin 4B)
- CUL5 (cullin 5)
- CYP1B1 (cytochrome P450 family 1 subfamily B member 1)
- CYP20A1 (cytochrome P450 family 20 subfamily A member 1)
- DCLK1 (doublecortin like kinase 1)
- DEPTOR (DEP domain containing MTOR interacting protein)
- DMAP1 (DNA methyltransferase 1 associated protein 1)
- DYRK2 (dual specificity tyrosine phosphorylation regulated kinase 2)
- EDA2R (ectodysplasin A2 receptor)
- EFTUD2 (elongation factor Tu GTP binding domain containing 2)
- EGFR (epidermal growth factor receptor)
- ELOB (elongin B)
- ELOC (elongin C)
- EPPK1 (epiplakin 1)
- ERBB2 (erb-b2 receptor tyrosine kinase 2)
- ERBB3 (erb-b2 receptor tyrosine kinase 3)
- ERBB4 (erb-b2 receptor tyrosine kinase 4)
- ESX1 (ESX homeobox 1)
- FANK1 (fibronectin type III and ankyrin repeat domains 1)
- FGFRL1 (fibroblast growth factor receptor like 1)
- FOXO4 (forkhead box O4)
- FUBP1 (far upstream element binding protein 1)
- FUCA1 (alpha-L-fucosidase 1)
- FUT1 (fucosyltransferase 1 (H blood group))
- GNG7 (G protein subunit gamma 7)
- GPR55 (G protein-coupled receptor 55)
- HESX1 (HESX homeobox 1)
- IGFN1 (immunoglobulin like and fibronectin type III domain containing 1)
- IL16 (interleukin 16)
- JCHAIN (joining chain of multimeric IgA and IgM)
- KIFC2 (kinesin family member C2)
- KLHDC2 (kelch domain containing 2)
- LGALS9 (galectin 9)
- LMTK3 (lemur tail kinase 3)
- LONP2 (lon peptidase 2, peroxisomal)
- MAP2K6 (mitogen-activated protein kinase kinase 6)
- MAP3K13 (mitogen-activated protein kinase kinase kinase 13)
- MAP3K2 (mitogen-activated protein kinase kinase kinase 2)
- MAP3K21 (mitogen-activated protein kinase kinase kinase 21)
- MAP3K3 (mitogen-activated protein kinase kinase kinase 3)
- MAP3K7CL (MAP3K7 C-terminal like)
- MAP4K3 (mitogen-activated protein kinase kinase kinase kinase 3)
- MAP4K4 (mitogen-activated protein kinase kinase kinase kinase 4)
- MARK1 (microtubule affinity regulating kinase 1)
- MARK2 (microtubule affinity regulating kinase 2)
- MARK4 (microtubule affinity regulating kinase 4)
- MASTL (microtubule associated serine/threonine kinase like)
- MBD4 (methyl-CpG binding domain 4, DNA glycosylase)
- MCF2L (MCF.2 cell line derived transforming sequence like)
- MCF2L2 (MCF.2 cell line derived transforming sequence-like 2)
- MINK1 (misshapen like kinase 1)
- MLF1 (myeloid leukemia factor 1)
- MLF2 (myeloid leukemia factor 2)
- MTSS2 (MTSS I-BAR domain containing 2)
- MYO3A (myosin IIIA)
- MYO3B (myosin IIIB)
- MYOF (myoferlin)
- NEK3 (NIMA related kinase 3)
- NEK6 (NIMA related kinase 6)
- NES (nestin)
- NR2C1 (nuclear receptor subfamily 2 group C member 1)
- NRG1 (neuregulin 1)
- NRG2 (neuregulin 2)
- NRK (Nik related kinase)
- OASL (2'-5'-oligoadenylate synthetase like)
- OLA1 (Obg like ATPase 1)
- PDIK1L (PDLIM1 interacting kinase 1 like)
- PHF19 (PHD finger protein 19)
- PHLDA3 (pleckstrin homology like domain family A member 3)
- PKN2 (protein kinase N2)
- PLXNB3 (plexin B3)
- PRKCD (protein kinase C delta)
- PRKCZ (protein kinase C zeta)
- PUF60 (poly(U) binding splicing factor 60)
- RNF2 (ring finger protein 2)
- RNF220 (ring finger protein 220)
- RPS6KC1 (ribosomal protein S6 kinase C1)
- SAFB (scaffold attachment factor B)
- SALL1 (spalt like transcription factor 1)
- SALL2 (spalt like transcription factor 2)
- SALL3 (spalt like transcription factor 3)
- SALL4 (spalt like transcription factor 4)
- SBK1 (SH3 domain binding kinase 1)
- SCRIB (scribble planar cell polarity protein)
- SF3B1 (splicing factor 3b subunit 1)
- SF3B4 (splicing factor 3b subunit 4)
- SHC2 (SHC adaptor protein 2)
- SHC3 (SHC adaptor protein 3)
- SLC4A1AP (solute carrier family 4 member 1 adaptor protein)
- SRFBP1 (serum response factor binding protein 1)
- STAR (steroidogenic acute regulatory protein)
- STK3 (serine/threonine kinase 3)
- STK31 (serine/threonine kinase 31)
- STK36 (serine/threonine kinase 36)
- STK39 (serine/threonine kinase 39)
- STK4 (serine/threonine kinase 4)
- STON2 (stonin 2)
- TEN1-CDK3 (TEN1-CDK3 readthrough (NMD candidate))
- TESK2 (testis associated actin remodelling kinase 2)
- TMEM53 (transmembrane protein 53)
- TMT1B (thiol methyltransferase 1B)
- TNIK (TRAF2 and NCK interacting kinase)
- TRIB3 (tribbles pseudokinase 3)
- TSC2 (TSC complex subunit 2)
- TSC22D4 (TSC22 domain family member 4)
- TSR2 (TSR2 ribosome maturation factor)
- TSSK4 (testis specific serine kinase 4)
- TSSK6 (testis specific serine kinase 6)
- UNC13A (unc-13 homolog A)
- UNK (unk zinc finger)
- VRK1 (VRK serine/threonine kinase 1)
- WDR7 (WD repeat domain 7)
- ZMIZ1 (zinc finger MIZ-type containing 1)
- ZMIZ2 (zinc finger MIZ-type containing 2)
- ZNF385A (zinc finger protein 385A)
- ZNF470 (zinc finger protein 470)
- ZNF592 (zinc finger protein 592)
